abnormal dorsal trunk morphology
Xenopus tropicalis, Xenbase phenotype annotations

Any unspecified morphological anomaly of the dorsal trunk, such as, for example, abnormal shape or colour.

Identifier: XPO:0107409
Synonyms: abnormal morphology of dorsal trunk

Genes whose perturbation gives this phenotype (1):
- rnf112 (ring finger protein 112): morpholino injection PMID:17112317
